MP:0001216 abnormal epidermal layer morphology
Mus musculus, Enrichr library MGI Mammalian Phenotype 2017

Set type: genes associated with a phenotype

Genes (61):
Abca12, Lmna, Spink5, Ppp1r13l, Grhl1, Krt10, Edaradd, Plod3, Brca2, TP63, Foxn1, Gli3, Flg, Fgfr2, Lama3, Jup, Lep, Gsdma3, Lbr, Ahr, Cd34, Mysm1, Col17a1, Foxp3, Elovl4,
Grhl3, Pkp3, Col7a1, Gjb6, Trps1, Sfn, Dgat2, Ppara, Cyp26b1, Chuk, Bcl11b, C8ORF44-SGK3, Ptges3, Tgm1, Nfkbiz, Sharpin, Irf6, Itgb2, Krt14, Dgat1, Egfr, Cst6, Itgb4, Slc27a4, Map3k11,
Frem1, Xpa, Fgf10, Zdhhc21, Hr, Dsc1, Raf1, Rabgef1, Krt5, Sgpp1, Cdsn
